middle cerebral artery infarction
Drosophila melanogaster, Alliance of Genome Resources disease annotations

NECROSIS occurring in the MIDDLE CEREBRAL ARTERY distribution system which brings blood to the entire lateral aspects of each CEREBRAL HEMISPHERE. Clinical signs include impaired cognition; APHASIA; AGRAPHIA; weak and numbness in the face and arms, contralaterally or bilaterally depending on the infarction.

Identifier: DOID:3525
Synonyms: cerebral infarction, middle cerebral artery; Left Middle Cerebral Artery Infarction; MCA Infarction; MCAO; Middle Cerebral Artery Circulation Infarction; Middle Cerebral Artery Embolic Infarction
Parent terms: is a cerebral infarction; is a cerebral arterial disease
Evidence codes: IEA electronic annotation

Associated genes (115):
- Acer (Angiotensin-converting enzyme-related): marker via orthology, IEA based on Ace2 (Rno) | implicated via orthology, IEA based on Ace (Rno)
- AIF (Apoptosis inducing factor): marker via orthology, IEA based on Aifm1 (Rno)
- Ak1 (Adenylate kinase 1): marker via orthology, IEA based on Ak1 (Rno)
- Ance (Angiotensin converting enzyme): marker via orthology, IEA based on Ace2 (Rno) | implicated via orthology, IEA based on Ace (Rno)
- Ance-3 (Ance-3): marker via orthology, IEA based on Ace2 (Rno)
- AP-1-2beta (Adaptor Protein complex 1/2, beta subunit): marker via orthology, IEA based on Ap2b1 (Rno)
- APP-BP1 (beta-Amyloid precursor protein binding protein 1): marker via orthology, IEA based on Nae1 (Rno)
- Appl (beta amyloid protein precursor-like): marker via orthology, IEA based on App (Rno)
- Arc2 (Activity-regulated cytoskeleton associated protein 2): marker via orthology, IEA based on Arc (Rno)
- Atg6 (Autophagy-related 6): implicated via orthology, IEA based on Becn1 (Rno)
- BNIP3 (BNIP3): marker via orthology, IEA based on Bnip3 (Rno), Bnip3l (Rno)
- cact (cactus): marker via orthology, IEA based on Nfkbia (Rno)
- CaMKII (Calcium/calmodulin-dependent protein kinase II): marker via orthology, IEA based on Camk2a (Rno)
- Cdlc2 (Cytoplasmic dynein light chain 2): marker via orthology, IEA based on Dynll1 (Rno)
- CG32271 (uncharacterized protein): implicated via orthology, IEA based on Elane (Rno)
- CG33159 (uncharacterized protein): implicated via orthology, IEA based on Elane (Rno)
- CG3788 (uncharacterized protein): marker via orthology, IEA based on Upp1 (Rno)
- CG6330 (uncharacterized protein): marker via orthology, IEA based on Upp1 (Rno)
- CG7882 (uncharacterized protein): marker via orthology, IEA based on Slc2a1 (Rno)
- CG9010 (uncharacterized protein): implicated via orthology, IEA based on Gapdh (Rno)
- cnc (cap-n-collar): implicated via orthology, IEA based on Nfe2l2 (Rno)
- CrebB (Cyclic-AMP response element binding protein B): implicated via orthology, IEA based on Creb1 (Rno)
- Crtc (CREB-regulated transcription coactivator): marker via orthology, IEA based on Crtc1 (Rno)
- Cyp303a1 (Cytochrome P450 303a1): marker via orthology, IEA based on Cyp2e1 (Rno)
- Cyp304a1 (Cytochrome P450 304a1): marker via orthology, IEA based on Cyp2e1 (Rno)
- Cyp305a1 (Cytochrome P450 305a1): marker via orthology, IEA based on Cyp2e1 (Rno)
- Dark (Death-associated APAF1-related killer): marker via orthology, IEA based on Apaf1 (Rno)
- Dcp-1 (Death caspase-1): marker via orthology, IEA based on Casp3 (Rno)
- Dcr-1 (Dicer-1): marker via orthology, IEA based on Dicer1 (Rno)
- Decay (Death executioner caspase related to Apopain/Yama): marker via orthology, IEA based on Casp3 (Rno), Casp6 (Rno) | implicated via orthology, IEA based on Casp3 (Rno)
- DJ-1alpha (DJ-1alpha): implicated via orthology, IEA based on PARK7 (Hsa)
- dj-1beta (dj-1beta): implicated via orthology, IEA based on PARK7 (Hsa)
- DNAlig3 (DNA ligase 3): marker via orthology, IEA based on Lig3 (Rno)
- Drice (Death related ICE-like caspase): marker via orthology, IEA based on Casp3 (Rno)
- Drip (drip): marker via orthology, IEA based on Aqp4 (Rno)
- Dsp1 (Dorsal switch protein 1): marker via orthology, IEA based on Hmgb1 (Rno)
- Eaat2 (Excitatory amino acid transporter 2): marker via orthology, IEA based on Slc1a2 (Rno)
- Eglp1 (Entomoglyceroporin 1): marker via orthology, IEA based on Aqp4 (Rno)
- Eglp2 (Entomoglyceroporin 2): marker via orthology, IEA based on Aqp4 (Rno)
- Eglp3 (Entomoglyceroporin 3): marker via orthology, IEA based on Aqp4 (Rno)
- Eglp4 (Entomoglyceroporin 4): marker via orthology, IEA based on Aqp4 (Rno)
- Eph (Eph receptor tyrosine kinase): marker via orthology, IEA based on Ephb2 (Rno)
- Fadd (Fas-associated death domain): marker via orthology, IEA based on Fadd (Rno)
- Fas2 (Fasciclin 2): implicated via orthology, IEA based on NCAM1 (Hsa), Ncam1 (Rno)
- Gapdh1 (Glyceraldehyde 3 phosphate dehydrogenase 1): implicated via orthology, IEA based on Gapdh (Rno)
- Gapdh2 (Glyceraldehyde 3 phosphate dehydrogenase 2): implicated via orthology, IEA based on Gapdh (Rno)
- Glut1 (Glucose transporter 1): marker via orthology, IEA based on Slc2a1 (Rno)
- Gs1 (Glutamine synthetase 1): marker via orthology, IEA based on Glul (Rno)
- Gs2 (Glutamine synthetase 2): marker via orthology, IEA based on Glul (Rno)
- gskt (gasket): implicated via orthology, IEA based on Gsk3b (Rno)
- HDAC4 (Histone deacetylase 4): marker via orthology, IEA based on Hdac4 (Rno), Hdac5 (Rno), Hdac9 (Rno)
- hh (hedgehog): implicated via orthology, IEA based on SHH (Hsa)
- Ho (Heme oxygenase): marker via orthology, IEA based on Hmox1 (Rno) | implicated via orthology, IEA based on HMOX1 (Hsa), Hmox1 (Rno)
- Hsp110 (Heat shock protein 110): implicated via orthology, IEA based on Hspa4 (Rno)
- HtrA2 (HTRA2-related serine protease): marker via orthology, IEA based on Htra2 (Rno)
- inaC (inactivation no afterpotential C): marker via orthology, IEA based on PRKCG (Hsa)
- Irp-1A (Iron regulatory protein 1A): marker via orthology, IEA based on Ireb2 (Rno)
- Irp-1B (Iron regulatory protein 1B): marker via orthology, IEA based on Ireb2 (Rno)
- lap (like-AP180): marker via orthology, IEA based on Snap91 (Rno)
- lqf (liquid facets): marker via orthology, IEA based on Epn1 (Rno)
- lz (lozenge): implicated via orthology, IEA based on Runx1 (Rno)
- mTor (mechanistic Target of rapamycin): implicated via orthology, IEA based on Mtor (Rno)
- Ncc69 (sodium chloride cotransporter 69): marker via orthology, IEA based on SLC12A2 (Hsa) | implicated via orthology, IEA based on Slc12a2 (Rno)
- nec (necrotic): implicated via orthology, IEA based on Serpinf1 (Rno) | marker via orthology, IEA based on Agt (Rno)
- NKCC (sodium potassium chloride cotransporter): implicated via orthology, IEA based on Slc12a2 (Rno)
- Nmdar1 (NMDA receptor 1): marker via orthology, IEA based on Grin1 (Rno)
- Nmdar2 (NMDA receptor 2): marker via orthology, IEA based on Grin2a (Rno), Grin2b (Rno)
- Nos (Nitric oxide synthase): marker via orthology, IEA based on Nos2 (Rno)
- Ogg1 (8-oxoguanine DNA glycosylase): marker via orthology, IEA based on Ogg1 (Rno)
- Parp1 (Poly-(ADP-ribose) polymerase 1): marker via orthology, IEA based on Parp1 (Rno)
- phtm (phantom): marker via orthology, IEA based on Cyp2e1 (Rno)
- Pkc53E (Protein C kinase 53E): marker via orthology, IEA based on PRKCG (Hsa)
- ple (pale): marker via orthology, IEA based on Th (Rno)
- Ptp99A (Protein tyrosine phosphatase 99A): marker via orthology, IEA based on Ptprz1 (Rno)
- Pu (Punch): marker via orthology, IEA based on Gch1 (Rno)
- Pvr (PDGF- and VEGF-receptor related): implicated via orthology, IEA based on Pdgfra (Rno), Pdgfrb (Rno)
- Rbfox1 (RNA-binding Fox protein 1): marker via orthology, IEA based on Rbfox3 (Rno)
- rl (rolled): implicated via orthology, IEA based on Mapk1 (Rno), Mapk3 (Rno)
- Roe1 (Roe1): marker via orthology, IEA based on Grpel1 (Rno)
- RpL28 (Ribosomal protein L28): marker via orthology, IEA based on Rpl28 (Rno)
- run (runt): implicated via orthology, IEA based on Runx1 (Rno)
- RunxA (Runt related A): implicated via orthology, IEA based on Runx1 (Rno)
- RunxB (Runt related B): implicated via orthology, IEA based on Runx1 (Rno)
- sgg (shaggy): implicated via orthology, IEA based on Gsk3b (Rno)
- sima (similar): implicated via orthology, IEA based on Hif1a (Rno)
- Sirt1 (Sirtuin 1): implicated via orthology, IEA based on Sirt1 (Rno)
- smo (smoothened): implicated via orthology, IEA based on Smo (Rno)
- Sod1 (Superoxide dismutase 1): implicated via orthology, IEA based on Sod1 (Rno)
- Sod3 (Superoxide dismutase 3): implicated via orthology, IEA based on Sod1 (Rno)
- sphe (spheroide): implicated via orthology, IEA based on Elane (Rno)
- Spn27A (Serpin 27A): implicated via orthology, IEA based on Serpinf1 (Rno) | marker via orthology, IEA based on Agt (Rno)
- Spn28B (Serpin 28B): marker via orthology, IEA based on Agt (Rno) | implicated via orthology, IEA based on Serpinf1 (Rno)
- Spn28Da (Serpin 28Da): implicated via orthology, IEA based on Serpinf1 (Rno) | marker via orthology, IEA based on Agt (Rno)
- Spn28Dc (Serpin 28Dc): marker via orthology, IEA based on Serpine1 (Rno)
- Spn28F (Serpin 28F): implicated via orthology, IEA based on Serpinf1 (Rno) | marker via orthology, IEA based on Agt (Rno)
- Spn31A (Serpin 31A): implicated via orthology, IEA based on Serpinf1 (Rno) | marker via orthology, IEA based on Agt (Rno)
- Spn38F (Serpin 38F): marker via orthology, IEA based on Agt (Rno) | implicated via orthology, IEA based on Serpinf1 (Rno)
- Spn42Dc (Serpin 42Dc): implicated via orthology, IEA based on Serpinf1 (Rno) | marker via orthology, IEA based on Agt (Rno)
- Spn42Dd (Serpin 42Dd): implicated via orthology, IEA based on Serpinf1 (Rno) | marker via orthology, IEA based on Agt (Rno)
- Spn43Aa (Serpin 43Aa): implicated via orthology, IEA based on Serpinf1 (Rno) | marker via orthology, IEA based on Agt (Rno)
- Spn47C (Serpin 47C): implicated via orthology, IEA based on Serpinf1 (Rno) | marker via orthology, IEA based on Agt (Rno)
- Spn53F (Serpin 53F): marker via orthology, IEA based on Agt (Rno) | implicated via orthology, IEA based on Serpinf1 (Rno)
- Spn55B (Serpin 55B): implicated via orthology, IEA based on Serpinf1 (Rno) | marker via orthology, IEA based on Agt (Rno)
- Spn88Ea (Serpin 88Ea): marker via orthology, IEA based on Agt (Rno) | implicated via orthology, IEA based on Serpinf1 (Rno)
- Spn88Eb (Serpin 88Eb): implicated via orthology, IEA based on Serpinf1 (Rno) | marker via orthology, IEA based on Agt (Rno)
- sr (stripe): marker via orthology, IEA based on Egr1 (Rno), Egr2 (Rno)
- Sur (Sulfonylurea receptor): implicated via orthology, IEA based on Abcc8 (Rno)
- sut2 (sugar transporter 2): marker via orthology, IEA based on Slc2a1 (Rno)
- tau (tau): marker via orthology, IEA based on Mapt (Rno)
- Tehao (tehao): marker via orthology, IEA based on Tlr2 (Rno), Tlr4 (Rno)
- Tl (Toll): marker via orthology, IEA based on Tlr2 (Rno), Tlr4 (Rno)
- Toll-9 (Toll-9): marker via orthology, IEA based on Tlr2 (Rno)
- Tollo (tollo): marker via orthology, IEA based on Tlr4 (Rno)
- vn (vein): implicated via orthology, IEA based on NRG1 (Hsa)
- XRCC1 (XRCC1): marker via orthology, IEA based on Xrcc1 (Rno)
